viral exocytosis
Rattus norvegicus, Gene Ontology annotations

The exit of a fully formed virion particles from the host cell by exocytosis via a host vesicle.

Identifier: GO:0046754
Synonyms: viral egress by exocytosis
Parent terms: is a non-lytic viral release
Aspect: biological process
Evidence codes: IEA electronic annotation; ISO sequence orthology

Genes annotated directly (1):
- Arl8b (ARF like GTPase 8B): involved in, IEA; ISO
